microRNA set: detoxification of copper ion
Species: Homo sapiens
Database: miEAA, miRPathDB GO Biological process mature

microRNAs (1):
- hsa-miR-92b-3p
